# Serotonin and anxiety(Mus musculus)

Organism: Mus musculus (genes given as human orthologs)
Source: Harmonizome dataset WikiPathways Pathways
Set type: pathway

Genes (17):
GABRA1 POMC HTR2A PPP3CA FMR1 HTR2C ADRA1A CAMK2B HTR1A PLCD4 ARC GRM1 CRH PRKCB TRPV1 FOS PLEK

Link: http://www.wikipathways.org/instance/WP2141_r79764
